Organism: Mus musculus
Source: TransmiR v3, ChIP-seq

Level 1: binding at a predicted promoter (1):
mmu-mir-101c

Transcription factor: Safb (scaffold attachment factor B)
